# phosphatidic acid biosynthetic process

Organism: Candidozyma auris
Source: Gene Ontology annotations
Aspect: biological process
Evidence codes: IEA electronic annotation

The chemical reactions and pathways resulting in the formation of phosphatidic acid, any derivative of glycerol phosphate in which both the remaining hydroxyl groups of the glycerol moiety are esterified with fatty acids.

Genes annotated directly (1):
- B9J08_001036: acts upstream of or within, IEA

Identifier: GO:0006654
Synonyms: phosphatidate biosynthesis; phosphatidic acid anabolism; phosphatidic acid biosynthesis; phosphatidic acid formation; phosphatidic acid synthesis
Parent terms: is a phosphatidic acid metabolic process; is a glycerophospholipid biosynthetic process
